Transcription factor: TET3 (tet methylcytosine dioxygenase 3)
Species: Homo sapiens
Database: ChEA3 tissue library, osteoblast
Content: genes co-expressed with the factor in samples of this tissue

Co-expressed genes (299):
AMMECR1, SLC38A1, DACT1, SGPL1, RC3H2, SLC1A4, RNF216, COL5A2, ZFP69B, PXDN, LRRC4C, ARHGEF2, ENAH, BLTP3A, SHOC2, ZBTB18, DICER1, C5orf24, ATXN1L, RNF41, WNK3, PLEKHA8, PLS3, SEPTIN5, FERMT2,
COG5, STK39, ZNF827, ZNF594, KIF1B, TES, PAWR, HIPK1, ARHGAP42, IREB2, SEPTIN11, KIF5B, AKT3, MTMR9, PDLIM5, ZNF532, TMEM268, KMT5B, AMMECR1L, OSBPL9, RHOJ, PRDM2, PPP1R12A, ASNS, TASOR2,
TRAF5, BCL9, PDPK1, TP53BP2, ZNF260, SMC6, ZBTB5, WDFY1, AFAP1, MMP16, TNKS2, ALDH1L2, USP47, DPY19L3, MEX3B, KLHL28, NACC2, SPARC, TDG, SACS, EDIL3, HIVEP1, ATXN1, ZKSCAN2, MFAP3,
DSP, SCAF11, RNF19A, ANKFN1, PRKAB2, PHLDB2, MED14, ZNF146, MCU, PHTF2, ACTA2, FLNA, SETD2, ZNF507, KLHDC10, ZFP69, ZBED3, CAMSAP1, ZNF41, VCL, ACTR2, RAB23, PAK2, DUSP16, MAPK1,
MSRB3, PCGF3, ALKBH8, GALNT10, TLN1, MBNL1, PPP1R15B, OTUD4, OCRL, ZBED4, HMG20A, STK38L, PUM1, CEBPG, ITGAV, SPEN, CBL, CTNND1, COL5A1, TRAF6, ZNF25, EPRS1, PIEZO2, ETV6, NCOR1,
RIC1, UTP14C, PAFAH1B1, MICAL2, MTMR2, WDR41, FOXJ2, SRGAP2C, RNF217, ZMYND11, ZNF134, RNF111, DUSP8, NAV1, ENTPD5, GNAQ, QKI, DDI2, PLEKHG2, CILK1, FHIP2A, HOMER1, LATS1, SCYL2, PRR14L,
SDC2, ATRN, CHST15, YWHAG, ACTN1, KRAS, GRB10, SNX4, POLR3B, SEMA3D, NREP, GSK3B, GNB4, PRKACB, WDR47, ZFP1, RAVER2, STK38, SRPK2, RABGAP1, RBAK, GCSAM, MYH9, MAN1A2, MTHFD2,
SOS2, FSTL1, FAR1, SPECC1L, PCDH1, TRIM37, SOCS7, PSAT1, CALHM5, TERF1, RAB6A, C17orf107, TET2, LUZP1, MTDH, FAM168B, DLGAP4, CAMSAP2, ANKRD50, GUF1, ARMCX5, MAP4K5, NACAD, SMC5, CCSER2,
RAP1GDS1, UBP1, EXD2, CUX1, LRP6, BMP1, ANKRD52, AFF4, RHOBTB1, HECTD2, SEC24D, CUL5, ATP7B, LPP, MAPK6, ATAD1, TMCC1, DPYSL3, ABC7-42404400C24.1, SMIM13, DAAM1, SEC24B, TMEM117, ZNF112, MBLAC2,
HEY2, AZIN1, AMER1, ZNF304, PCSK7, SLC37A3, CPE, RBFOX2, TAGLN, MTCL2, TSTD2, ZBTB6, GARS1, DRD1, OXSR1, ICE1, SMURF1, CTTNBP2NL, ARMC8, ARHGEF7, ZNF770, PALLD, HYOU1, PARVA, BPTF,
CSRNP2, DLG3, CHSY3, SYNC, FZD7, ZNF597, C22orf23, CAP2, ELP1, CDC42SE2, CCNT2, UBE3C, LPGAT1, IDE, FAM120A, DOCK7, ROR1, SLAIN2, FAM27E3, CDK6, NSD1, VCAN, FNBP1, RP11-48O20.5, EPS8,
CLOCK, TFCP2, PTPN21, SLC12A6, NPTN, PTAR1, NUFIP2, ZNF30, SEC63, RAB3GAP1, PGM3, PCDHB4, ASPN, MTHFD1L, SS18L1, BGN, KCTD15, AP4E1, POSTN, ATP11C, IPO8, XPOT, ARID1A, KDM5B
